Phenotype: lethal (part 1 of 15)
Species: Drosophila melanogaster
Database: FlyBase phenotype annotations (phenotypic class, or the anatomical structure affected)
Description: A phenotype of a population that is the death of all animals in that population at some stage or stages prior to becoming a mature adult, where mature is defined as after adult stage A3 (FBdv:00006012).
Identifier: FBcv:0000351
Parent terms: is a increased mortality during development
Child terms with annotated genes: lethal - all die before end of P-stage (2703)
Aspect: phenotypic class
Further genes annotated only to more specific terms: 1184

Genes whose perturbation gives this phenotype (6256):
- Ufo: Ufo<1> (recessive) PMID:9747711
- l(1)ESHS30: l(1)ESHS30<1> (recessive) PMID:3923338
- wts: wts<100Aa-2> (recessive) PMID:8097886; wts<x1> (somatic clone, third instar larval stage) PMID:21311569; wts<100Aa-11> (recessive) PMID:8097886; 63 more
- Bdbt: Bdbt<Δ79.1> PMID:32750048
- vg: vg<83l2b> (recessive); vg<nw> PMID:31425502; vg<5XQE.cZa> (germline clone, larval stage) PMID:17634191; 40 more
- bsf: bsf<SH1181> (recessive)
- l(3)S071502: l(3)S071502<S071502> (recessive) PMID:9409831
- l(2)SH0008: l(2)SH0008<SH0008> (recessive)
- nAChRbeta2: nAChRβ2<MI02206> PMID:25824290
- E(smoDN)O: E(smoDN)O<2466> (recessive) PMID:15744048; E(smoDN)O<1917> (recessive) PMID:15744048
- Mod(Prat:bw)2-5: Mod(Prat:bw)2-5<2-5> (recessive) PMID:12930749
- 2L2653: 2L2653<2L2653> (recessive) PMID:17603108
- l(3)87Bf: l(3)87Bf<3> (recessive) PMID:2170019; l(3)87Bf<2> (recessive) PMID:8112568; l(3)87Bf<3> (recessive) PMID:8112568; 1 more
- Picot: Picot<CA07474> PMID:17194782
- unch: unch<k15501> (recessive) PMID:10471706
- tld: tld<23> (recessive); tld<20> (recessive); tld<18> (recessive); 4 more
- l(2)W1: l(2)W1<unspecified> (recessive) PMID:10498683
- l(3)S011513a: l(3)S011513a<S011513a> (recessive) PMID:9409831
- Tcr: Tcr<40> (recessive) PMID:2515113; Tcr<45> (recessive) PMID:10568256; Tcr<45> (recessive) PMID:2515113
- myo (myoglianin): myo<C> PMID:39804955
- l(3)S077213: l(3)S077213<S077213> (recessive) PMID:9409831
- Vps28: Vps28<k16503> (embryonic stage, germline clone) PMID:15728719; Vps28<k16503> (recessive) PMID:10471706; Vps28<k16519> (recessive); 2 more
- l(2)PGM-21: l(2)PGM-21<1> (recessive) PMID:9286681
- Su(tor)3-307: Su(tor)3-307<1> (maternal effect, recessive) PMID:8384582
- DCAF12 (DDB1 and CUL4 associated factor 12): DCAF12<B332> PMID:30670470; DCAF12<Δ51> PMID:30670470
- l(3)S129310b: l(3)S129310b<S129310b> (recessive) PMID:9409831
- l(3)S142603b: l(3)S142603b<S142603b> (recessive)
- l(3)63Ee: l(3)63Ee<E1> (recessive); l(3)63Ee<E1> (recessive) PMID:7789770
- png: png<1058> (maternal effect); png<2786> (maternal effect); png<1058> (maternal effect) PMID:1913810; 11 more
- E-3c1: E-3c1<1> (recessive) PMID:15998720
- Atpalpha: Atpα<01453a> (recessive) PMID:12598616; Atpα<03803> (recessive); Atpα<rM454> (recessive); 28 more
- l(3)S024135: l(3)S024135<S024135> (recessive)
- l(2)neo1: l(2)neo1<1> (recessive)
- fs(1)M58: fs(1)M58<1> (rescuable maternal effect)
- l(1)G0455: l(1)G0455<G0455>; l(1)G0455<G0455> (recessive)
- l(1)14ABb: l(1)14ABb<16-163> (recessive)
- l(3)89Em: l(3)89Em<M96> (recessive); l(3)89Em<M2914> (recessive)
- l(3)S064411a: l(3)S064411a<S110303> (recessive) PMID:9409831; l(3)S064411a<S110305> (recessive) PMID:9409831; l(3)S064411a<S064411a> (recessive) PMID:9409831; 1 more
- l(3)rQ303: l(3)rQ303<rQ303> (recessive) PMID:10471706; l(3)rQ303<rQ303> (embryonic stage, rescuable maternal effect) PMID:8978055; l(3)rQ303<rQ303> (larval stage, recessive) PMID:8978055
- l(1)adl5: l(1)adl5<1> (heat sensitive) PMID:17246331
- l(1)G0249: l(1)G0249<G0249> (pharate adult stage); l(1)G0249<G0249> (pupal stage); l(1)G0249<G0249> (recessive)
- blow (blown fuse): blow<2> (recessive) PMID:9087441
- l(2)k10210: l(2)k10210<k10210> (recessive) PMID:10471706; l(2)k10210<k10210> (recessive)
- l(3)R45 (lethal of Roberts 45): l(3)R45<1> (recessive) PMID:825718
- l(1)N6: l(1)N6<1> (recessive)
- l(1)7Bg: l(1)7Bg<PL49> (recessive) PMID:11744370
- stich2: stich2<D337> (recessive) PMID:8060613
- fs(1)A1371: fs(1)A1371<11-1676> (maternal effect)
- D: D<r8> (recessive); D<r8> (recessive) PMID:8951082; D<r8> (recessive) PMID:10753518; 29 more
- l(3)SH106: l(3)SH106<SH106> (recessive)
- trk: trk<1> (maternal effect) PMID:7590233
- Su(var)3-14: Su(var)3-14<3-14> (recessive) PMID:2505058
- l(1)N32: l(1)N32<1> (recessive)
- Pfdn2: Pfdn2<01239> (recessive) PMID:10471706; Pfdn2<01239> (recessive); Pfdn2<j9B4> (recessive) PMID:10471706; 1 more
- l(1)8Ae: l(1)8Ae<18-128> (recessive); l(1)8Ae<17-65> (recessive); l(1)8Ae<20-25> (recessive); 3 more
- l(3)S049906c: l(3)S049906c<S049906c> (recessive) PMID:9409831
- l(2)SH0960: l(2)SH0960<SH0960> (recessive)
- Spread-d: Spread-d<1> (recessive)
- l(2)01034: l(2)01034<01034> (recessive) PMID:10471706
- l(2)PC4-R: l(2)PC4-R<459> (recessive); l(2)PC4-R<147> (recessive)
- l(2)k09303: l(2)k09303<k09303> (recessive)
- Fer2LCH: Fer2LCH<s2083> (recessive); Fer2LCH<ry46> (recessive) PMID:1849859; Fer2LCH<00035> (recessive) PMID:17603097; 16 more
- l(3)88Bb: l(3)88Bb<Z27> (recessive) PMID:1516820; l(3)88Bb<Z17> (recessive) PMID:1516820; l(3)88Bb<Z1> (recessive) PMID:1516820; 10 more
- l(2)k07001: l(2)k07001<k07001> (recessive)
- mnb: mnb<d419> PMID:22876196; mnb<d305> PMID:22876196
- ebi: ebi<k16213> (recessive); ebi<k16213> (recessive) PMID:22041576; ebi<k16213> (recessive) PMID:10471706; 8 more
- l(1)12P3: l(1)12P3<1> (recessive) PMID:2499512
- Sox14: Sox14<L1> (pupal stage) PMID:20803583; Sox14<L1> (pharate adult stage) PMID:20803583; Sox14<L1> (prepupal stage) PMID:20803583
- l(2)55Ca: l(2)55Ca<4-7B> (recessive) PMID:8005412
- Trs33: Trs33<f00985> PMID:31296556
- eIF6: eIF6<k13214> (recessive); eIF6<k13214> (recessive) PMID:10471706
- l(1)L1: l(1)L1<1> (recessive)
- l(1)TK207: l(1)TK207<1> (recessive) PMID:1516819
- eEF2: eEF2<CC01924> PMID:17194782
- drn: drn<CC01586> PMID:17194782
- fand: fand<05488> (recessive) PMID:10471706; fand<05488> (recessive)
- Ccs: Ccs<03221> (recessive)
- DTD45.1: DTD45.1<45.1> (recessive) PMID:11156991
- l(3)89ABa: l(3)89ABa<8> (recessive) PMID:1655566
- l(2)60Ah: l(2)60Ah<Ac-4> (recessive)
- l(1)N26: l(1)N26<1> (recessive)
- l(1)TK117: l(1)TK117<1> (recessive) PMID:1516819
- gukh: gukh<rev> (recessive) PMID:11937021
- Ars2: Ars2<c00735> (recessive) PMID:19632183; Ars2<e01128> (recessive) PMID:19632183
- l(2)k07308: l(2)k07308<k07310> (recessive); l(2)k07308<k07308> (recessive)
- l(2)k05911 (lethal (2) k05911): l(2)k05911<k05911> (recessive); l(2)k05911<k05911> (recessive) PMID:10471706
- l(2)SH0981: l(2)SH0981<SH0981> (recessive)
- l(1)L60.6: l(1)L60.6<L60.6> (recessive) PMID:1379333
- Dronc: Dronc<ΔA8> (pupal stage, recessive) PMID:16980627; Dronc<ΔB3> (pupal stage, recessive) PMID:16980627; Dronc<ΔD8> (pupal stage, recessive) PMID:16980627; 8 more
- mama: mama<1> (maternal effect, recessive); mama<lto5> (maternal effect, recessive); mama<1> (maternal effect)
- l(1)N8: l(1)N8<1> (recessive)
- Mod(var)1429: Mod(var)1429<1429> (recessive) PMID:11901117
- lqfR: lqfR<03685> (recessive) PMID:10471706
- Eye: Eye<1> (recessive)
- l(3)neo6 (lethal (3) neo6): l(3)neo6<1> (recessive) PMID:2830671
- l(2)22Ag: l(2)22Ag<M1> (recessive)
- Mccc2: Mccc2<04524> (recessive) PMID:9584098
- l(2)SH0669: l(2)SH0669<SH0669> (recessive)
- l(2)SH1742: l(2)SH1742<SH1742> (recessive)
- l(3)S093108a: l(3)S093108a<S093108a> (recessive) PMID:9409831
- DCTN3-p24: DCTN3-p24<06496> (recessive); DCTN3-p24<k14618> (recessive) PMID:10471706; DCTN3-p24<06496> (recessive) PMID:10471706; 1 more
- vers: vers<j2D3> (recessive); vers<j2D3> (recessive) PMID:10471706
- l(1)G0105: l(1)G0105<G0105> (pharate adult stage); l(1)G0105<G0105> (recessive); l(1)G0105<G0105> (pupal stage)
- l(2)k11502: l(2)k11502<k11502> (recessive) PMID:10471706; l(2)k11502<k11502> (recessive)
- l(3)S049217d: l(3)S049217d<S049217d> (recessive)
- Hsp83: Hsp83<e1D> (recessive) PMID:1934068; Hsp83<e1D> (recessive) PMID:10049923; Hsp83<e6A> (recessive) PMID:1934068; 19 more
- l(2)k08201: l(2)k08201<k08201> (recessive)
- S(CycE[JP])47S8: S(CycE<JP>)47S8<47S8> (recessive) PMID:15454540
- ogre: ogre<2> (recessive, heat sensitive) PMID:3918900; ogre<5> (recessive); ogre<unspecified>; 5 more
- RabX5: RabX5<EYFP> PMID:25942626
- RpS10b: RpS10b<1> (recessive) PMID:16576931; RpS10b<G0493> (recessive)
- l(2)k08601: l(2)k08601<k08601> (recessive) PMID:10471706; l(2)k08601<k08601> (recessive)
- mab: mab<2> (recessive, heat sensitive) PMID:17249041; mab<1> (recessive, heat sensitive) PMID:17249041
- l(2)k09022: Heatr1<k09022> PMID:17138868; Heatr1<k09022> (recessive) PMID:10471706; Heatr1<k09022> (recessive)
- slmb: slmb<00295> (recessive) PMID:10471706; slmb<2> PMID:9461217; slmb<00295> PMID:9461217; 5 more
- zfh1: zfh1<ΔRA> PMID:37995529; zfh1<00865> (recessive) PMID:7698644; zfh1<00865> (recessive) PMID:10471706
- cyst: cyst<1> PMID:31409654
- l(1)G0175: l(1)G0175<G0175> (recessive)
- l(1)adl13 (lethal (1) adl13): l(1)adl13<1> (heat sensitive); l(1)adl13<ts1> PMID:17246331
- l(1)L55.6 (lethal (1) L55.6): l(1)L55.6<L55.6> (recessive) PMID:1379333
- l(2)SH1963: l(2)SH1963<SH1963> (recessive)
- Fur1: Fur1<rL205> (recessive); Fur1<rL205> (recessive) PMID:10471706
- l(2)W14: l(2)W14<unspecified> (recessive) PMID:10498683
- RpS17: RpS17<8> (recessive); RpS17<9> (recessive); RpS17<9> PMID:3136051
- Go: Go<1> (recessive)
- l(2)SH1816: l(2)SH1816<SH1816> (recessive)
- l(2)SH0390: l(2)SH0390<SH0390> (recessive)
- Spase22-23: Spase22-23<CB02054> PMID:17194782
- l(2)SH1798: l(2)SH1798<SH1798> (recessive)
- dfc: dfc<C1> (heat sensitive) PMID:7498774; dfc<5A54> (heat sensitive) PMID:7498774
- l(3)SH009: l(3)SH009<SH009> (recessive)
- Rab5: Rab5<2> (somatic clone) PMID:17947427; Rab5<2> PMID:33666175; Rab5<k08232> (recessive) PMID:10471706; 2 more
- fldB: fldB<LH16a> (recessive)
- l(2)SH1052: l(2)SH1052<SH1052> (recessive)
- obst-A: obst-A<663> PMID:22544743
- Set8: Set8<1> (recessive) PMID:2830671; Set8<1> (recessive) PMID:10471706; Set8<1> (recessive) PMID:12121615
- l(2)SH0335: l(2)SH0335<SH0335> (recessive)
- l(2)SH1202: l(2)SH1202<SH1202> (recessive)
- l(2)ESH1 (lethal (2) ESH1): l(2)ESH1<ESH1> (recessive) PMID:7918101
- l(2)SH0348: l(2)SH0348<SH0348> (recessive)
- daeh: daeh<1> (recessive)
- l(1)N29: l(1)N29<1> (recessive)
- Tob: Tob<PG61> (recessive) PMID:11744370
- l(3)77CDm: l(3)77CDm<X4> (recessive) PMID:10581285
- l(2)k03002a: l(2)k03002a<k03002a> (recessive) PMID:10471706; l(2)k03002a<k04601a> (recessive) PMID:10471706; l(2)k03002a<k03002a> (recessive)
- l(2)22Af: l(2)22Af<M260A> (recessive)
- bru1: bru1<MI00135> PMID:25824290
- E(gl)2F: E(gl)2F<SC1> (recessive) PMID:8846898
- l(2)27Cc: l(2)27Cc<1> PMID:2108904
- E(Mer)IIIa: E(Mer)IIIa<320> (recessive) PMID:11404331; E(Mer)IIIa<239> (recessive) PMID:11404331; E(Mer)IIIa<278> (recessive) PMID:11404331
- Gr39a: Gr39a<k05106> (recessive); Gr39a<k05106> (recessive) PMID:10924469; Gr39a<k08036> (recessive) PMID:10924469; 3 more
- l(2)57Af (lethal (2) 57Af): l(2)57Af<22> PMID:2249760; l(2)57Af<25> PMID:2249760; l(2)57Af<5> PMID:2249760; 1 more
- Atg6: Atg6<00096> (recessive) PMID:10471706
- l(1)N36: l(1)N36<1> (recessive)
- tra2: tra2<Pd2> (recessive)
- l(3)S045507b: l(3)S045507b<S045507b> (recessive)
- Atg17 (Autophagy-related 17): Atg17<MI01469> (heat sensitive) PMID:23819996
- Rrp4: Rrp4<M44> PMID:31628467; Rrp4<M48> PMID:31628467; Rrp4<M13> PMID:31628467; 1 more
- Adar: Adar<5G1> (conditional, recessive) PMID:10966106; Adar<6K1> (conditional, recessive) PMID:10966106; Adar<4F1> (conditional, recessive) PMID:10966106; 10 more
- l(3)96Fa: l(3)96Fa<1> (recessive) PMID:1427039
- l(1)10Bs: l(1)10Bs<HM22> (recessive) PMID:6408464
- twin: twin<MI07336-GFSTF.1> PMID:26102525
- fs(1)M32: fs(1)M32<1> (rescuable maternal effect); fs(1)M32<2> (rescuable maternal effect)
- l(2)SH1396: l(2)SH1396<SH1396> (recessive)
- snRNA:U4:39B: snRNA:U4:39B<k09414> (recessive); snRNA:U4:39B<k06410> (recessive); snRNA:U4:39B<k09410> (recessive); 2 more
- l(2)49Fg: l(2)49Fg<1> (recessive) PMID:3143621; l(2)49Fg<1> (recessive) PMID:9668104
- cpo: cpo<BG02810> PMID:22530061; cpo<06647> (recessive); cpo<EG1> (recessive) PMID:15687283; 52 more
- l(3)psg15: l(3)psg15<psg15> (recessive) PMID:24170736
- Rab2 (Rab2): Rab2<c02699> (recessive) PMID:20392941; Rab2<CA07465> PMID:17194782; Rab2<Gal4-KO> PMID:33666175
- l(2)SH1744: l(2)SH1744<SH1744> (recessive)
- l(2)10685: Nsun4<k05810> (recessive); Nsun4<k00420> (recessive) PMID:10471706; Nsun4<10685> (recessive) PMID:10471706; 2 more
- l(3)SH026: l(3)SH026<SH026> (recessive)
- l(2)SH0364: l(2)SH0364<SH0364> (recessive)
- l(3)S084305b: l(3)S084305b<S084305b> (recessive) PMID:9409831
- l(1)75B3: l(1)75B3<MR> (recessive) PMID:6815525
- CG32486: CG32486<SH095> (recessive); CG32486<CB03414> PMID:17194782
- l(3)S115415: l(3)S115415<S115415> (recessive)
- l(1)air16: l(1)air16<c> (recessive) PMID:8394175
- Pu: Pu<rhd17> (recessive) PMID:2127575; Pu<rV14> (recessive) PMID:3934035; Pu<rZ2> (recessive) PMID:3934035; 22 more
- l(2)SH0882: l(2)SH0882<SH0882> (recessive)
- l(1)7Fi: l(1)7Fi<PG80> (recessive); l(1)7Fi<PG80> (recessive) PMID:11744370
- l(1)1PP22: l(1)1PP22<1> (recessive) PMID:2499512; l(1)1PP22<1> (germline clone, maternal effect, recessive) PMID:2499512
- l(1)G0424: l(1)G0424<G0424> (recessive); l(1)G0424<G0424> (pharate adult stage); l(1)G0424<G0424> (pupal stage)
- l(3)S011004: l(3)S011004<S011004> (recessive)
- S(CycE[JP])2.4: S(CycE<JP>)2.4<59S3> (recessive) PMID:15454540; S(CycE<JP>)2.4<57S6> (recessive) PMID:15454540; S(CycE<JP>)2.4<26S8> (recessive) PMID:15454540
- elav (embryonic lethal abnormal vision): elav<18> (recessive) PMID:6408464; elav<17> (recessive) PMID:6408464; elav<A>; 9 more
- CG17646: CG17646<SH0142> (recessive)
- l(2)SH0579: l(2)SH0579<SH0579> (recessive)
- l(2)SH2226: l(2)SH2226<SH2226> (recessive)
- l(3)rM731: l(3)rM731<rM731> (recessive) PMID:10471706; l(3)rM731<rM731> (recessive)
- 2L2686: 2L2686<2L2686> (recessive) PMID:17603108
- l(3)E3: l(3)E3<3> (recessive) PMID:2199063
- l(3)S075101: l(3)S075101<S075101> (recessive)
- l(2)PC4-M: l(2)PC4-M<262> (recessive); l(2)PC4-M<322> (recessive); l(2)PC4-M<465> (recessive); 2 more
- l(3)S051309: l(3)S051309<S051309> (recessive)
- Irp-1A: Irp-1A<FCF> PMID:31784520
- Cdc42: Cdc42<4> (recessive) PMID:9136014; Cdc42<3> (somatic clone) PMID:10772800; Cdc42<3> (recessive) PMID:9136014; 2 more
- l(2)40Fd: l(2)40Fd<1> PMID:6428976
- l(2)SH0488: l(2)SH0488<SH0488> (recessive)
- VhaAC45RP: VhaAC45RP<MI00107> PMID:25824290
- PIG-Q (Phosphatidylinositol glycan anchor biosynthesis class Q): PIG-Q<2> (recessive); PIG-Q<1> (rescuable maternal effect) PMID:8244005; PIG-Q<2> (rescuable maternal effect) PMID:8244005
- l(3)91Fe: l(3)91Fe<7> (recessive) PMID:17246393; l(3)91Fe<4> (recessive) PMID:17246393; l(3)91Fe<5> (recessive) PMID:17246393; 2 more
- 2L1360: 2L1360<2L1360> (recessive) PMID:17603107
- GstE1: GstE1<CB04956> PMID:17194782
- l(1)6De: l(1)6De<1> (recessive) PMID:2499512
- l(3)04629: l(3)04629<04629> (recessive) PMID:10471706; l(3)04629<05275> (recessive); l(3)04629<S000624b> (recessive); 3 more
- rdx: rdx<02731> (recessive); rdx<GTD74-94.1> (recessive) PMID:11156992; rdx<j1E11> (recessive); 15 more
- mre11: mre11<58S> (maternal effect) PMID:19520832
- fs(1)M36 (female sterile (1) M36): fs(1)M36<4> (maternal effect); fs(1)M36<5> (maternal effect); fs(1)M36<6> (maternal effect); 3 more
- Thar: Thar<2> (recessive) PMID:17248988; Thar<1> (recessive) PMID:17248988
- lf (little fly): lf<11> (recessive) PMID:97511
- l(3)S024020a: l(3)S024020a<S024020a> (recessive)
- fs(2)H47: fs(2)H47<H47> (dominant, maternal effect) PMID:9409836
- l(2)k13403: l(2)k13403<k13403> (recessive)
- Idh3a: Idh3a<G0156> (pupal stage); Idh3a<G0156> (pharate adult stage); Idh3a<PG140> (recessive) PMID:11744370; 1 more
- Syx1A: Syx1A<06737> (embryonic stage, recessive) PMID:8978055; Syx1A<06737> (embryonic stage, rescuable maternal effect) PMID:8978055; Syx1A<j4D9> (recessive) PMID:10471706; 9 more
- MCPH1: MCPH1<d2> (maternal effect) PMID:17895363
- l(3)SH079: l(3)SH079<SH079> (recessive)
- l(1)rp1: l(1)rp1<1> (recessive)
- l(1)HM442: l(1)HM442<HM442> (recessive) PMID:6408464
- l(3)3a: l(3)3a<3a> (recessive) PMID:7707973
- l(3)93Dk (lethal (3) 93Dk): l(3)93Dk<E22> (recessive) PMID:8603594
- l(3)S023549: l(3)S023549<S090101> (recessive) PMID:9409831
- l(2)SH0159: l(2)SH0159<SH0159> (recessive)
- Kap-alpha1: Kap-α1<Z5234> PMID:38534338; Kap-α1<Z1703> PMID:38534338
- l(2)34Fd: l(2)34Fd<8> (recessive) PMID:408228; l(2)34Fd<CH35> (recessive) PMID:408228; l(2)34Fd<2> (recessive) PMID:115744; 2 more
- 2L2798: 2L2798<2L2798> (recessive) PMID:17603108
- Mod(var)1552: Mod(var)1552<1552> (recessive) PMID:11901117
- l(3)S119607b: l(3)S119607b<S119607b> (recessive) PMID:9409831
- 2L1561: 2L1561<2L1561> (recessive) PMID:17603108
- l(1)G0469: l(1)G0469<PG41> (recessive) PMID:11744370; l(1)G0469<G0469> (recessive); l(1)G0469<PG19> (recessive) PMID:11744370; 1 more
- l(3)C26: l(3)C26<C36> (recessive) PMID:16749923; l(3)C26<C26> (recessive) PMID:16749923
- l(1)10Fj (lethal (1) 10Fj): l(1)10Fj<1> (recessive) PMID:2499512
- l(2)PC4-Q: l(2)PC4-Q<272> (recessive); l(2)PC4-Q<267> (recessive)
- l(2)34Db: l(2)34Db<06311> (recessive); l(2)34Db<1> (recessive) PMID:115744; l(2)34Db<3> (recessive) PMID:115744; 2 more
- l(1)rp2: l(1)rp2<1> (recessive)
- l(2)SH0251: l(2)SH0251<SH0251> (recessive)
- l(3)S075901: l(3)S075901<S075901> (recessive); l(3)S075901<S075901> (recessive) PMID:9409831
- l(2)42Ec: l(2)42Ec<1DP> (recessive)
- l(3)rK344: l(3)rK344<rK344> (recessive); l(3)rK344<rK344> (recessive) PMID:10471706
- l(1)815-9: l(1)815-9<815-9> (recessive)
- nuss: nuss<43.7> PMID:23450845; nuss<29.5> PMID:23450845
- l(3)S086802: l(3)S086802<S086802> (recessive); l(3)S086802<S086802> (recessive) PMID:9409831
- l(2)31Eb: l(2)31Eb<unspecified> (recessive) PMID:8514131
- l(2)F11: l(2)F11<1> (recessive) PMID:1363544
- l(2)SH0529: l(2)SH0529<SH0529> (recessive)
- l(2)PW: l(2)PW<unspecified> (recessive)
- l(1)G0196 (lethal (1) G0196): l(1)G0196<G0196> (recessive)
- l(3)S120710: l(3)S120710<S120710> (recessive) PMID:9409831
- pim (pimples): pim<g.dba.Tag:MYC> PMID:10970883; pim<2> (recessive) PMID:8548823; pim<IL> (recessive) PMID:8548823; 3 more
- VhaPPA1-1: VhaPPA1-1<CB02209> PMID:17194782
- l(1)G0384: l(1)G0384<G0384> (recessive)
- l(2)B73: l(2)B73<1> (recessive) PMID:11668674
- wls: wls<evi-2> (embryonic stage, maternal effect) PMID:16678096; wls<evi-2> (pupal stage) PMID:16678096; wls<1> PMID:22027831
- pn: pn<2a> (recessive); pn<40> (recessive); pn<45> (recessive); 6 more
- bib: bib<neo91> (neurogenic phenotype, recessive) PMID:1692392; bib<neo121> (recessive) PMID:1692392; bib<neo66> (recessive) PMID:1692392
- l(2)SH0440: l(2)SH0440<SH0440> (recessive)
- vtd: vtd<9> (recessive) PMID:11254125; vtd<4> (recessive) PMID:3141923; vtd<ex15> (recessive); 22 more
- l(2)SH0238: l(2)SH0238<SH0238> (recessive)
- mTor: mTor<SK6> PMID:29051389; mTor<k17004> PMID:17347671; mTor<SK3> PMID:29051389; 2 more
- DIP-gamma: DIP-γ<MI03222> PMID:23827685
- l(1)G0197: l(1)G0197<G0197> (recessive)
- l(2)SH0446: l(2)SH0446<SH0446> (recessive)
- Sry-delta: Sry-δ<14> PMID:1516821; Sry-δ<11> PMID:1516821; Sry-δ<13> PMID:1516821; 9 more
- ea: ea<14> (maternal effect, recessive, heat sensitive) PMID:2107028; ea<12> (maternal effect, recessive, heat sensitive) PMID:2107028; ea<D3> (dominant, maternal effect) PMID:2107028; 11 more
- l(2)W19: l(2)W19<unspecified> (recessive) PMID:10498683
- l(3)64Bi: l(3)64Bi<A107> (recessive) PMID:8208247; l(3)64Bi<8-20> (recessive) PMID:8208247
- alph: alph<S-355> (recessive) PMID:11063697; alph<S-292> (recessive) PMID:11063697
- l(1)ESHS37: l(1)ESHS37<1> (recessive) PMID:3923338
- l(2)rJ235: l(2)rJ235<rJ235> (recessive)
- aos: aos<W11> (recessive) PMID:16648592; aos<05845> (recessive) PMID:10471706; aos<Δ6> (recessive) PMID:1606617; 10 more
- B-H1: B-H1<PL9> (recessive) PMID:11744370; B-H1<PL21> (recessive) PMID:11744370
- l(1)TK403: l(1)TK403<1> (recessive) PMID:1516819
- l(1)G0473: l(1)G0473<G0473> (recessive)
- Neos: Neos<L2249> (recessive); Neos<L2249> (recessive) PMID:10471706
- phtm: phtm<EH162b> (embryonic stage, recessive) PMID:1551578; phtm<EH162b> (maternal effect) PMID:1551578; phtm<E7> (recessive) PMID:15197185; 1 more
- l(1)TK409: l(1)TK409<1> (recessive) PMID:1516819
- smid: smid<j8A6> (recessive); smid<j6B8> (recessive); smid<A55> (recessive) PMID:16749923; 10 more
- for: for<B29> (recessive) PMID:8458574; for<rAO104> (recessive); for<8r4> (recessive) PMID:8458574; 19 more
- fs(1)M13: fs(1)M13<3> (maternal effect); fs(1)M13<2> (maternal effect); fs(1)M13<4> (maternal effect); 2 more
- Hrb98DE: Hrb98DE<CA06921> PMID:17194782; Hrb98DE<MI10594-GFSTF.1> PMID:26102525; Hrb98DE<d05172> PMID:22453833
- l(3)87Cd: l(3)87Cd<12> (recessive) PMID:17248986; l(3)87Cd<10> (recessive) PMID:17248986; l(3)87Cd<8> (recessive) PMID:17248986; 10 more
- Lasp (lasp): Lasp<YC0059> (recessive)
- l(3)S124802a: l(3)S124802a<S124802a> (recessive) PMID:9409831
- Vha13 (Vacuolar H[+] ATPase 13kD subunit): Vha13<CA07644> PMID:17194782; Vha13<05113> (recessive) PMID:10471706; Vha13<05113> (recessive) PMID:8978055; 1 more
- l(1)N33 (lethal (1) N33): l(1)N33<1> (recessive)
- nrd: nrd<D31> (recessive) PMID:8001779; nrd<54.6> PMID:8001779; nrd<D20> PMID:8001779
- l(3)91Ce: l(3)91Ce<GMroX1> (recessive) PMID:10481915
- Tfb1 (Transcription factor B1): Tfb1<rO238> (recessive); Tfb1<k06203> (recessive) PMID:10471706; Tfb1<06949> (recessive) PMID:10471706; 4 more
- snRNA:U5:34A: snRNA:U5:34A<EY04189>
- l(1)3-64: l(1)3-64<3-64> (recessive) PMID:6408464
- Pak3: Pak3<LA00012> (recessive)
- l(2)SH0713: l(2)SH0713<SH0713> (recessive)
- l(3)S017014a: l(3)S017014a<S017014a> (recessive) PMID:9409831
- l(2)01848: l(2)01848<01848> (recessive) PMID:10471706
- l(2)30Ca: l(2)30Ca<5> (recessive) PMID:1655566
- l(3)93DFf: l(3)93DFf<E6> (recessive) PMID:8603594
- l(3)S100209: l(3)S100209<S100209> (recessive)
- l(2)k09328: l(2)k09328<k09328> (recessive); l(2)k09328<k09328> (recessive) PMID:10471706
- l(1)G0041: l(1)G0041<G0041> (larval stage); l(1)G0041<G0041> (recessive); l(1)G0041<G0041> (pupal stage); 1 more
- eca (eclair): eca<3R-45-33> (embryonic stage, germline clone, non-rescuable maternal effect, recessive); eca<3R-45-33> (embryonic stage, germline clone, maternal effect, recessive) PMID:15166158; eca<1> (maternal effect) PMID:15327786; 1 more
- l(2)04518b: l(2)04518b<04518b> (recessive) PMID:10471706; l(2)04518b<04518b> (recessive)
- l(1)ESHS23: l(1)ESHS23<1> (recessive) PMID:3923338
- vnd (ventral nervous system defective): vnd<27> (recessive); vnd<25> (recessive) PMID:2499512
- l(2)SH1259: l(2)SH1259<SH1259> (recessive)
- l(3)ry78: l(3)ry78<1> (recessive) PMID:1849859
- Ssdp: Ssdp<CB02353> PMID:17194782; Ssdp<neo48> (germline clone, larval stage, recessive) PMID:12381786; Ssdp<neo48> (recessive) PMID:10471706; 7 more
- l(1)14Ai: l(1)14Ai<EM6> (recessive) PMID:8943042; l(1)14Ai<EM6> (recessive); l(1)14Ai<EM8> (recessive) PMID:8943042; 3 more
- Gat: Gat<eya> (recessive)
- mnd: mnd<16> PMID:10727855; mnd<14> PMID:10727855; mnd<22> (cold sensitive) PMID:10727855; 29 more
- 2L3011: 2L3011<2L3011> (recessive) PMID:17603108
- phol: phol<81A> (embryonic stage, maternal effect, recessive) PMID:12466196; phol<106C> (embryonic stage, maternal effect, recessive) PMID:12466196; phol<106C> (embryonic stage, germline clone, maternal effect, recessive) PMID:12466196; 1 more
- RfC38: RfC38<k13807> (recessive)
- l(2)23Dd: l(2)23Dd<A18-6> (recessive); l(2)23Dd<A20-2> (recessive)
- l(2)SH2293: l(2)SH2293<SH2293> (recessive)
- l(2)k00213: l(2)k00213<EL1> (recessive) PMID:10790391; l(2)k00213<k00213> (recessive)
- EndoGI: EndoGI<e00915> (recessive) PMID:19129189
- l(3)SH052: l(3)SH052<SH052> (recessive)
- Tl (Toll): Tl<r7> (maternal effect, recessive) PMID:2456252; Tl<10b> (maternal effect) PMID:8244004; Tl<r4> (maternal effect, recessive, heat sensitive) PMID:2456252; 12 more
- l(3)S103012b: l(3)S103012b<S103012b> (recessive) PMID:9409831; l(3)S103012b<S103012b> (recessive)
- l(4)102CDq: l(4)102CDq<1> (recessive) PMID:5569209
- l(3)S044324: l(3)S044324<S044324> PMID:16143620
- l(3)97De: l(3)97De<2.1> (heat sensitive) PMID:8099708
- mod: mod<L6> (recessive) PMID:1425581; mod<L8> (recessive) PMID:1425581; mod<5.1> (recessive) PMID:1425581; 1 more
- l(2)DJ684: l(2)DJ684<DJ684> (recessive)
- l(3)80Fg: l(3)80Fg<1> (heat sensitive) PMID:17246481
- PyK: Pyk<CB04247> PMID:17194782; Pyk<rQ178> (recessive) PMID:10471706; Pyk<rQ178> (recessive)
- l(3)72Fa: l(3)72Fa<333> (recessive); l(3)72Fa<335> (recessive)
- l(1)19Fc: l(1)19Fc<1> (recessive) PMID:97511
- EndoA: EndoA<10> (larval stage, recessive) PMID:11927550; EndoA<EP927> (larval stage, recessive) PMID:11955450; EndoA<Δ4> (recessive) PMID:11955450; 4 more
- l(3)L4060: l(3)L4060<L4060> (recessive) PMID:10471706; l(3)L4060<L4060> (recessive)
- l(4)102CDk: l(4)102CDk<4> (recessive) PMID:5569209; l(4)102CDk<1> (recessive); l(4)102CDk<5> (recessive) PMID:5569209; 4 more
- Cyt-b5 (Cytochrome b5): Cyt-b5<01857> (recessive) PMID:9584098; Cyt-b5<01857> (recessive) PMID:10471706; Cyt-b5<k14202> (recessive) PMID:10471706; 3 more
- l(2)SH0733: l(2)SH0733<SH0733> (recessive)
- l(2)39DEa: l(2)39DEa<A447> PMID:17249097
- l(2)k08320: l(2)k08320<k08320> (recessive) PMID:10471706; l(2)k08320<k08320> (recessive)
- l(3)94Ba: l(3)94Ba<GMroX1> (recessive) PMID:10481915
- l(3)S042302: l(3)S042302<S042302> PMID:16143620
- l(1)20Ai: l(1)20Ai<C2.44.1> (recessive) PMID:1996129
- l(3)S148213: l(3)S148213<S148213> (recessive)
- fs(1)M29: fs(1)M29<3> (rescuable maternal effect); fs(1)M29<2> (rescuable maternal effect); fs(1)M29<4> (rescuable maternal effect); 3 more
- be: be<PL105> (recessive) PMID:11744370; be<PL95> (recessive) PMID:11744370
- klu: klu<10052> (recessive) PMID:10471706; klu<10052> (recessive) PMID:9192868; klu<09036> (recessive) PMID:10471706; 1 more
- kermit: kermit<02045> (recessive) PMID:10471706
- HDAC1 (Histone deacetylase 1): HDAC1<CB04302> PMID:17194782; HDAC1<1-3> (recessive) PMID:8849893; HDAC1<4-4> (recessive) PMID:8849893; 13 more
- fwe: fwe<EY08496> (pupal stage) PMID:19737521; fwe<EY08496> (adult stage) PMID:19737521; fwe<e202> (recessive) PMID:20627080; 2 more
- l(4)102CDu: l(4)102CDu<2> (recessive) PMID:5569209
- l(1)ESHS28: l(1)ESHS28<1> (recessive) PMID:3923338
- Abd-B: Abd-B<M3> (recessive) PMID:8095914; Abd-B<iab9-Tab> (homeotic, recessive); Abd-B<M1> (homeotic, recessive) PMID:16453854; 36 more
- l(2)SH0306: l(2)SH0306<SH0306> (recessive)
- l(3)e02803: l(3)e02803<e02803> (recessive)
- l(2)39DEb: l(2)39DEb<C87> PMID:17249097
- l(2)k06204: l(2)k06204<k06204> (recessive); l(2)k06204<k06205> (recessive) PMID:9491068
- l(3)S029910: l(3)S029910<S106414> (recessive); l(3)S029910<S102910> (recessive); l(3)S029910<S029910> (recessive)
- l(2)37Ea: l(2)37Ea<1> (recessive) PMID:11514449
- l(1)G0242: l(1)G0242<G0242> (larval stage); l(1)G0242<G0242> (prepupal stage); l(1)G0242<G0242> (recessive); 1 more
- raw (raw): raw<06825> (embryonic stage, recessive) PMID:8978055; raw<02418> (recessive); raw<06825> (recessive) PMID:10518507; 12 more
- l(2)SH0973: l(2)SH0973<SH0973> (recessive)
- l(2)SH2326: l(2)SH2326<SH2326> (recessive)
- l(3)Eq: l(3)Eq<Eq> (recessive) PMID:12324945
- l(2)SH0057: l(2)SH0057<SH0057> (recessive)
- l(1)1Fc: l(1)1Fc<1> PMID:8510653
- Arp3: Arp3<1066PC> PMID:19543274; Arp3<515FC> PMID:19543274; Arp3<83F> PMID:19543274
- l(3)S071710 (lethal (3) S071710): l(3)S071710<S071710> (recessive)
- kek1 (kekkon 1): kek1<RA5> (recessive) PMID:8812109; kek1<3K2S> (recessive) PMID:8812109; kek1<RK9> (recessive) PMID:8812109; 3 more
- l(3)psg22: l(3)psg22<psg22> (recessive) PMID:24170736
- l(3)S072613a: l(3)S072613a<S072613a> (recessive)
- l(2)00434a: l(2)00434a<00434a> (recessive) PMID:10471706
- l(3)S145110: l(3)S145110<S145110> (recessive)
- bul: bul<bp> (recessive) PMID:7498742
- l(3)00421: l(3)00421<00421> (recessive) PMID:8798144
- Polr1B: Polr1B<k16513> PMID:15723055; Polr1B<k16513> (recessive) PMID:10471706; Polr1B<k16513> (recessive)
- l(2)SH0288: l(2)SH0288<SH0288> (recessive)
- l(2)SH2001: l(2)SH2001<SH2001> (recessive)
- l(1)L8: l(1)L8<1> (recessive)
- Prip: Prip<KG08662> (recessive) PMID:34343463
- l(3)psg20: l(3)psg20<psg20> (recessive) PMID:24170736
- l(3)S022930: l(3)S022930<S022930> (recessive)
- milt (milton): milt<18-872> (recessive); milt<k04704> (recessive) PMID:10471706; milt<k06704> (recessive); 8 more
- SCAR (SCAR): SCAR<Δ37> PMID:21884694; SCAR<k13811> (recessive) PMID:10471706; SCAR<k13811> (recessive); 4 more
- l(2)SH0996: l(2)SH0996<SH0996> (recessive)
- l(1)2Bn: l(1)2Bn<6> (recessive)
- Atox1: Atox1<174> (chemical conditional) PMID:21465178
- l(3)77ABg: l(3)77ABg<J6> (recessive) PMID:10581285
- l(1)3Bb: l(1)3Bb<1> (recessive) PMID:4624778; l(1)3Bb<1> (recessive) PMID:17246119; l(1)3Bb<3> (rescuable maternal effect) PMID:2370008; 19 more
- Rbcn-3A: Rbcn-3A<FV10> (recessive) PMID:19758563
- gl(2L)137-8: gl(2L)137-8<2L-137-8> (recessive); gl(2L)137-8<2L-137-8> (embryonic stage, germline clone, non-rescuable maternal effect, recessive)
- l(3)ry99: l(3)ry99<1> (recessive) PMID:1849859
- l(2)03659: l(2)03659<EMS5> (recessive); l(2)03659<03659> (recessive) PMID:10471706; l(2)03659<EMS93> (recessive); 1 more
- flr: flr<6> (recessive) PMID:17565945; flr<5> (recessive) PMID:17565945
- l(2)k09316: l(2)k09316<k09316> (recessive) PMID:9491068
- cac: cac<MI02836-TG4DBD.0> PMID:25732830; cac<HC129> PMID:30080864; cac<MI02836-TG4.0> PMID:29565247; 12 more
- Su(Mir)2E2-3: Su(Mir)2E2-3<2E2-3> PMID:21625003
- l(1)3Aj: l(1)3Aj<A2.3> (recessive) PMID:1996129
- Pkc98E::Pkn: Pkc98E::Pkn<hs.PB> (heat sensitive) PMID:17507675
- l(3)03471: l(3)03471<03471> (recessive)
- l(3)SH141: l(3)SH141<SH141> (recessive)
- l(2)SH0432: l(2)SH0432<SH0432> (recessive)
- l(3)67BDa: l(3)67BDa<10> PMID:3136051
- l(2)k17031 (lethal (2) k17031): l(2)k17031<k17035> (recessive); l(2)k17031<k17031> (recessive); l(2)k17031<k17035> (recessive) PMID:10471706
- Dark: Dark<1> (pupal stage) PMID:16533943; Dark<SH0173> (recessive)
- Rga: Rga<CB02139> PMID:17194782; Rga<03834> (recessive) PMID:10471706
- tws: tws<S091905> (recessive) PMID:9409831; tws<S088513> (recessive) PMID:9409831; tws<S031006> (larval stage, recessive); 52 more
- l(2)SH2060: l(2)SH2060<SH2060> (recessive)
- Str: Str<1> (recessive)
- l(2)254: l(2)254<254> (recessive) PMID:1576968
- l(2)SH1478: l(2)SH1478<SH1478> (recessive)
- cpa (capping protein alpha): cpa<69E> PMID:16887822; cpa<scrd2> (recessive) PMID:16143599; cpa<66A> PMID:16887822; 7 more
- Orc4: Orc4<null> PMID:31818869
- Atu: Atu<s1938> (recessive) PMID:10471706; Atu<s1938> (recessive)
- l(3)SH029: l(3)SH029<SH029> (recessive)
- l(3)98Dd: l(3)98Dd<SH3> (recessive); l(3)98Dd<M33> (recessive); l(3)98Dd<M23> (recessive)
- l(2)23CDf: l(2)23CDf<A13-1> (recessive); l(2)23CDf<A18-2> (recessive)
- Rabex-5: Rabex-5<ex40> (P-stage, recessive) PMID:20655224; Rabex-5<ex42> (P-stage, recessive) PMID:20655224; Rabex-5<ex9> (P-stage, recessive) PMID:20655224; 3 more
- Rab6: Rab6<D29D> (recessive) PMID:10459009; Rab6<D37A> (recessive) PMID:10459009; Rab6<D5C> (recessive) PMID:10459009; 18 more
- l(3)87Di: l(3)87Di<M67> (recessive) PMID:7568159
- l(3)S121612: l(3)S121612<S121612> (recessive) PMID:9409831
- Rpn6: Rpn6<k14707> (recessive) PMID:10471706; Rpn6<k14707> (recessive); Rpn6<k00103> (recessive); 1 more
- l(2)SH1977: l(2)SH1977<SH1977> (recessive)
